# PD002801

Organism: Homo sapiens
Source: Probes & Drugs

Targets (25):
- APEX1 (apurinic/apyrimidinic endodeoxyribonuclease 1): biochemical pActivity 4.4
- BLM (BLM RecQ like helicase): biochemical pActivity 4.55
- BRCA1 (BRCA1 DNA repair associated): biochemical pActivity 4.9
- CASP1 (caspase 1): biochemical pActivity 5.1
- CASP7 (caspase 7): biochemical pActivity 5.1
- CISD1 (CDGSH iron sulfur domain 1): biochemical pActivity 4.95
- CYP1A2 (cytochrome P450 family 1 subfamily A member 2): biochemical pActivity 6.0
- CYP3A4 (cytochrome P450 family 3 subfamily A member 4): biochemical pActivity 5.5
- FFP: biochemical pActivity 5.6
- GNAI1 (G protein subunit alpha i1): biochemical pActivity 6.1
- HBB (hemoglobin subunit beta): biochemical pActivity 4.5
- KMT2A (lysine methyltransferase 2A): biochemical pActivity 5.35
- MAPT (microtubule associated protein tau): biochemical pActivity 5.2
- MEN1 (menin 1): biochemical pActivity 5.35
- MTOR (mechanistic target of rapamycin kinase): cellular pActivity 4.83
- NPSR1 (neuropeptide S receptor 1): biochemical pActivity 5.3
- PARP1 (poly(ADP-ribose) polymerase 1): inhibitor; biochemical pActivity 6.75; cellular pActivity 7.58
- PARP2 (poly(ADP-ribose) polymerase 2): biochemical pActivity 7.49
- PMP22 (peripheral myelin protein 22): biochemical pActivity 4.42
- POLB (DNA polymerase beta): biochemical pActivity 4.4
- RECQL (RecQ like helicase): biochemical pActivity 4.78
- RGS12 (regulator of G protein signaling 12): biochemical pActivity 6.1
- TDP1 (tyrosyl-DNA phosphodiesterase 1): biochemical pActivity 4.38
- THRB (thyroid hormone receptor beta): biochemical pActivity 4.15
- USP2 (ubiquitin specific peptidase 2): biochemical pActivity 4.83
